Organism: Homo sapiens
Source: Probes & Drugs

Targets (9):
- AR (androgen receptor): biochemical pActivity 6.95
- CYP2C19 (cytochrome P450 family 2 subfamily C member 19): cellular pActivity 5.7
- HIF1A (hypoxia inducible factor 1 subunit alpha): biochemical pActivity 7.1
- KMT2A (lysine methyltransferase 2A): biochemical pActivity 4.4
- LMNA (lamin A/C): biochemical pActivity 6.0
- MAPT (microtubule associated protein tau): biochemical pActivity 5.05
- MEN1 (menin 1): biochemical pActivity 4.4
- NR3C1 (nuclear receptor subfamily 3 group C member 1): cellular pActivity 7.9
- PGR (progesterone receptor): biochemical pActivity 6.59

Compound: medroxyprogesterone
